Organism: Macaca mulatta
Source: Gene Ontology annotations
Aspect: biological process
Evidence codes: IEA electronic annotation

Genes annotated directly: involved in, IEA (4):
DYNC1H1, SPAG5, MAD1L1, NUMA1

Further genes annotated to more specific terms (6):
- KAT5 (lysine acetyltransferase 5)
- HNRNPU (heterogeneous nuclear ribonucleoprotein U)
- BECN1 (beclin 1)
- CDK1 (cyclin dependent kinase 1)
- KAT2B (lysine acetyltransferase 2B)
- AURKB (aurora kinase B)

GO term: regulation of metaphase plate congression
Any process that modulates the rate, frequency, or extent of metaphase plate congression, the alignment of chromosomes at the metaphase plate, a plane halfway between the poles of the spindle.
Identifier: GO:0090235
Synonyms: regulation of chromosome congression
Parent terms: is a regulation of localization
Regulates: regulates metaphase chromosome alignment
Child terms with annotated genes: regulation of attachment of mitotic spindle microtubules to kinetochore (6)
